# 20406893-Table1a

Organism: Homo sapiens
Source: Harmonizome dataset GeneSigDB Published Gene Signatures
Set type: PubMedID
Association: gene-PubMedID associations by PubMedID of publication reporting gene signature
Measurement: association by data aggregation

Genes (40):
- MIR106A (microRNA 106a)
- MIR106B (microRNA 106b)
- MIR10A (microRNA 10a)
- MIR10B (microRNA 10b)
- MIR130A (microRNA 130a)
- MIR130B (microRNA 130b)
- MIR135B (microRNA 135b)
- MIR141 (microRNA 141)
- MIR155 (microRNA 155)
- MIR17 (microRNA 17)
- MIR182 (microRNA 182)
- MIR183 (microRNA 183)
- MIR188 (microRNA 188)
- MIR193A (microRNA 193a)
- MIR19A (microRNA 19a)
- MIR19B1 (microRNA 19b-1)
- MIR200C (microRNA 200c)
- MIR205 (microRNA 205)
- MIR206 (microRNA 206)
- MIR208A (microRNA 208a)
- MIR20A (microRNA 20a)
- MIR21 (microRNA 21)
- MIR210 (microRNA 210)
- MIR216B (microRNA 216b)
- MIR217 (microRNA 217)
- MIR25 (microRNA 25)
- MIR296 (microRNA 296)
- MIR301A (microRNA 301a)
- MIR302A (microRNA 302a)
- MIR302B (microRNA 302b)
- MIR302C (microRNA 302c)
- MIR302D (microRNA 302d)
- MIR320A (microRNA 320a)
- MIR367 (microRNA 367)
- MIR371A (microRNA 371a)
- MIR372 (microRNA 372)
- MIR373 (microRNA 373)
- MIR92A1 (microRNA 92a-1)
- MIR93 (microRNA 93)
- MIR96 (microRNA 96)

Study: PMID:20406893
Link: http://genesigdb.org/genesigdb/signaturedetail.jsp?signatureId=20406893-Table1a
